Organism: Rattus norvegicus
Source: Gene Ontology annotations
Aspect: biological process
Evidence codes: IEP expression pattern

Genes annotated directly (2):
- Becn1 (beclin 1): involved in, IEP PMID:22138567
- Entpd1 (ectonucleoside triphosphate diphosphohydrolase 1): involved in, IEP PMID:20832780

GO term: cellular response to aluminum ion
Any process that results in a change in state or activity of a cell (in terms of movement, secretion, enzyme production, gene expression, etc.) as a result of an aluminum ion stimulus.
Identifier: GO:0071275
Synonyms: cellular response to aluminium ion; cellular response to aluminum
Parent terms: is a response to aluminum ion; is a cellular response to metal ion
